Gene set: NB4
Species: Homo sapiens
Database: Harmonizome dataset CCLE Cell Line Gene Mutation Profiles
Set type: cell line
Association: gene-cell line associations by mutation of gene in cell line
Measurement: gene mutation by hybrid capture sequencing

Genes (77):
FGFR3 NPAP1 FMN2 CEP43 NEK3 HNF1A KAT6A CACNB2 STK31 DACH1 VEGFC TEC MAML3 TP53 TNRC6B ADHFE1 ACVR1C TLK1 HIF1A MYLK AKAP12 KTN1 GUCY2C PMS1 NOS3
TCF21 NCAM1 RUNX1T1 EP300 TAOK3 KMT2C AKAP9 GRIA3 TMEM123 PAX3 ACACA PKHD1 PRKDC EPHA6 NOTCH4 CHD1 RBM15 TTN TEK NPR1 ADAM17 CDH11 HSP90B1 ITPR2 MGA
BCR MAP3K14 ROS1 DNAH8 PGGT1B FLI1 INHBA PDE4DIP MSH3 PGR NR1H2 DST TRIM36 NCOA3 MAPKAPK3 RBBP8 PAK4 ILK PDGFRA KRAS CIT FN1 PIK3C2G EIF4E ADAM28
MERTK RECQL4
